Gene list: response to insulin (GO:0032868)
Species: Drosophila melanogaster
Database: FlyEnrichr library GO Biological Process GeneRIF Predicted zscore
Set type: genes predicted for the term from their co-expression with genes already linked to it

Genes (54):
aop, Apc, babo, C3G, cora, Csk, Dark, Dcr-1, DIP2, Fak, fs(1)h, Ge-1, HDAC4, Hem, hep, Hipk, Itpr, Kdm2, kibra, kto, kuz, l(2)gd1, larp, mld, mop,
msps, MTF-1, Orai, par-1, Pat1, Patronin, Pi3K92E, pps, Prosap, Ptp4E, raw, RhoGEF2, rno, robo1, Sara, SCAR, sd, shn, Sik3, SMC1, Sos, spen, spg, Src42A, tara,
trc, trr, wdb, wge
